Organism: Homo sapiens
Source: GTRD 20.06
Method: at least one ChIP-seq meta-cluster of the factor in the promoter, -1000 to +100 bp from the transcription start site

Bound genes (274):
ENSG00000231744 ENSG00000227063 CCDC154 ZSWIM3 RNU6-1201P PXN LOC105375924 PRSS36 SNX8 COX17 KRTAP19-7 AC078880.1 CDHR1 UTRN OR10AA1P ENSG00000253908 ENSG00000254924 TERT TXNL1 BABAM2 SIGLEC15 ENSG00000250900 ENSG00000196295 PRPF4 RP2
TAS2R9 ATP1B3 NPY1R TDRD9 ATP2B4 RPGRIP1 DHRS7 USP24 EEF1B2 KHSRP AGPAT3 YIF1B NR2F1-AS1 RBKS ENSG00000279877 SLC25A6 LINC01745 ARHGEF2-AS1 VRK3 MIR4277 RPL18AP16 ENSG00000244171 FGD4 OTUD3 ENSG00000250979
PRRT1 WDR59 ATOSA CTNNA2 CSF2RA LAMA4 TIMM50 LRRC37A16P PARP2 TRIO CRYM POGZ NOXO1 NAP1L4P3 HS2ST1 EPCIP-AS1 TMEM44 LINC02402 PHB1P14 RNA5SP252 MDGA1 TRMT2A DALRD3 ENSG00000262352 NDUFS1
AC073283.2 GFER ENSG00000267282 MRPS6 TBC1D22A TRBC2 AC112493.1 TPTEP1 LOC124900436 STAMBP C9orf152 ENSG00000256464 AC008885.2 TRCR1 PABPC1 SMARCD2 LINC02684 Y_RNA DUS1L MIR3147HG KIF25 CPSF1P2 RECQL5 ACTMAP AL662797.1
ACTBP1 BHLHE22-AS1 PLOD1 RPS18P14 ASB15 ENSG00000260371 IGSF9B ENSG00000176654 ENSG00000230021 CCN2 AL136537.1 ASXL1 RPL26P34 ALS2 AC005703.1 AP000547.3 MIR3147 HBB A1CF LINC01781 S100A6 ENSG00000260690 TRIM25 TOMM40 AC027307.3
GBA1 TRBV25-1 ZGLP1 MLIP-IT1 ENSG00000232554 SMARCD1 ENSG00000261395 LOC100419045 PPT2 EEF1A1 ENSG00000255700 CR2 LINC01100 PAX1 SUCLG1 OR10AK1P AL139383.1 MLLT10 ENSG00000257078 RPL31P24 ARHGEF2 AL365295.1 ENSG00000254086 AC011815.2 MYO1C
ENSG00000227623 ENSG00000275508 LL0XNC01-250H12.3 ENSG00000251396 UNC13D MSANTD4 TCAM1P SNRPA ARX ENSG00000279908 KLC3 ENSG00000177197 RNU6-1 SACK1B DNAH11 CYP4B1 TAF6L ENSG00000215720 ESRRA SQOR POLA2 RN7SKP115 LINC01980 ENSG00000259356 GOLM2
ENSG00000232161 MEGF6 AC087565.1 NRXN3 NHSL3 OMP NAP1L1 ZNF10 ENSG00000224604 SNRNP27 TXNDC9P1 AC138028.5 KLHDC9 WDR7 OR4P1P ENSG00000259322 MIR1250 LINC02243 RANBP1 CCAR2 AP2A2 SLC28A2 CCL8 TSPAN9 CYFIP1
ENSG00000251438 RPL32P1 GGH NRP1 AP001160.2 ENSG00000234627 ENSG00000250448 TERF2 A4GALT MEGF11 CT62 HK3 ENSG00000224161 NELFE ENSG00000279530 LINC01307 MTCH1 ENSG00000255518 RN7SKP72 ENSG00000221031 SYTL1 RPPH1 HUS1 SMCHD1 ACSL3
ENSG00000227173 LOC105371762 PAXBP1 CDH9 GPC3 CMKLR1 ENSG00000258082 AL031599.1 TRPM3 ENSG00000280225 ENSG00000268742 ITFG1 AKR1C4 KRT36 TJP3 VAT1 OLFM4 RNU6ATAC3P MCF2L2 PLCH2 ENSG00000277099 ENSG00000280435 STX6 TXK ZSCAN5C
ENSG00000270542 PADI2 TRPM4 ENSG00000244480 RNU6-805P RPS29P20 PGK1 RNU6-509P WASH6P ACOT8 HAND2 UGT2A2 ENSG00000249579 AC008738.7 ST8SIA3 MARCHF11 NSMAF DNAH17 AC007249.1 SEMA6D NRIP3 THSD4 DNM1P47 RIMBP2

Factor: TBPL1 (TATA-box binding protein like 1)
